Organism: Homo sapiens
Source: Enrichr library Rare Diseases AutoRIF ARCHS4 Predictions
Set type: genes associated with a disease
Resource: https://amp.pharm.mssm.edu/geneshot/

Genes (200):
A2M, ABL1, ACIN1, ACSS3, ACTN4, ADCY6, ADRA2C, AGT, AHCY, AHSG, AJUBA, AKT1, ALDH4A1, AMBP, AMOTL1, ANKRD52, ANO6, AP3D1, APLP2, APOB, APOH, ARFGAP1, ARHGAP35, ARHGEF17, ASGR2,
ATRN, BAG6, BCAM, BCAR1, BOK, BPIFB2, C4A, CALU, CARM1, CCND1, CD276, CDC42BPB, CDC42EP1, CDK16, CERS2, CFI, CHPF, CKAP4, CLIC4, CLTC, CNOT12, COL18A1, COL27A1, CRLF1, CTNNA1,
CTNND1, CUL7, DAB2IP, DAG1, DDB1, DHCR7, DOCK1, DUSP9, DVL3, EIF3C, EIF4G1, EPB41L2, EPHB4, ERF, ERGIC1, EVC, F2, FBXL19, FERMT2, FGFR4, FGFRL1, FKBP10, FLNB, FN1, FRAS1,
FSTL1, FUBP3, GANAB, GCN1, GLUD1, GPC3, GPR107, GPT2, GTF2I, GTF3C1, HDLBP, HS6ST1, HUWE1, HYOU1, ICMT, IGF2, IGFBP1, IPO7, IRS1, ITGB5, ITIH2, ITIH3, JPT2, KDELR1, KDELR2,
KHSRP, KIF1C, KIRREL1, LAMB1, LAMB2, LAMC1, LGR4, LMNB2, LRP5, LRRC59, LSS, LZTS2, MLEC, MMP15, MOGS, MST1L, MST1P2, MYH10, MYO1B, MYO1C, NACC1, NDST1, NECTIN2, NFE2L1, NID1,
NOMO1, NOMO2, NOMO3, NOP9, NT5DC2, OBSL1, P4HB, PACSIN3, PDIA4, PDIA6, PIK3R2, PKM, PLCG1, PLOD1, PLOD2, PLXNA1, PLXNB2, POFUT1, POR, PRRC2A, PTBP1, PTK7, PTMS, PTPA, PTPRK,
PTTG1IP, PXDN, RAB11FIP5, RAB17, RAD23B, RHBDF1, RRBP1, RTKN, SEC23A, SEC61A1, SELENON, SEMA4G, SEPTIN10, SEPTIN2, SERPINA5, SERPIND1, SERPINF2, SERPINH1, SH3BP4, SH3PXD2B, SHB, SLC12A4, SLC39A14, SLC39A7, SLC4A2,
SNX33, SPINDOC, STAU1, SURF4, SYDE1, TAOK2, TBC1D16, TEAD1, TEAD2, TEAD3, TJP1, TJP2, TM9SF4, TMEM63B, TPM4, TRAM2, TRIM28, TSPAN9, TTYH3, UBFD1, VAV2, WWC2, YAP1, ZC3H7B, ZNF664

Set: Renal agenesis bilateral
